Organism: Homo sapiens
Source: Harmonizome dataset GeneRIF Biological Term Annotations
Set type: biological term
Association: gene-biological term associations from literature-supported statements describing functions of genes
Measurement: association by literature curation

Genes (171):
SOX10 FAP S100A12 RELA GRN FABP1 PIWIL2 NAMPT ATXN7 DRD4 S100A9 BRCA1 PTGS2 HAVCR1 UGT1A6 HTR2A SCN10A KDR IDE IGF1 ATP7B CRP IGFBP1 SELP DBH
VDR KIR3DL1 AMH S100A8 CCL15 EGF FCN2 GAD2 ALOX5 MTRR OPRD1 GSTT1 CTNNBIP1 IL2 NPHS1 GSTO1 C9orf72 LMNA NOD1 TYMS SLC26A5 IFNL1 EPCAM GUCA1A PTX3
AURKC APOBEC3A IFNG HDAC8 TRPV1 H2AX OIP5 TPM2 SERPINE1 CYP2F1 IL1A CTNNB1 RP1L1 LCN2 CYP1B1 PCSK9 ANO5 STAT3 BAX FCRL3 MMP2 HLA-DRB1 BCL2L1 IL11 MLH1
PTGER2 IGFBP3 CFTR PRDM1 UMPS ADAM17 ACTN3 TPM3 ALOX12 SRD5A2 PTGS1 IFNLR1 KRAS GATA3 DAXX ITGB2 TPH1 IRF6 MTHFR PDGFB FCGR3B EGFR TNF IL1R2 DRD2
CYP7A1 CD4 IL6 FLT3 MMP9 APOE ENO2 HSPA6 CYP17A1 ADRB2 LRRK2 IL10 TAF7L CNTNAP2 CTSW AR TNFRSF11B KCNK9 HRH4 IFNL3 TGFB1 TIMP1 F5 STAT6 GABRA2
IL1B CXCL8 ABO MYH10 GSTCD ACE IL18 MCAM APOBEC3G TNFSF11 PLG KCNK3 ATRX HLA-DQB1 SELL BRCA2 MMP1 KCNJ5 SFTPD CEACAM5 ALCAM IL17A LPA MIR325 SLCO1B1
AQP4 ADAM10 DPYD MUTYH ABCC2 GSTP1 OLFM4 ING4 CCL24 TNFRSF8 HRH3 MAPT HLA-A ITGAM BDNF SLC6A4 SLC6A3 IL5 KLRG1 MBP ALOX15

Gene set: differed
